Organism: Rattus norvegicus
Source: Gene Ontology annotations
Aspect: molecular function
Evidence codes: ISO sequence orthology; ISS sequence or structural similarity

Genes annotated directly (1):
- Tgm2 (transglutaminase 2): enables, ISS; ISO

GO term: histone serotonyltransferase activity
Catalysis of the reaction: L-glutaminyl-[histone] + serotonin = 5-serotonyl-L-glutamyl-[histone] + NH4+.
Identifier: GO:0120295
Parent terms: is a peptide serotonyltransferase activity; is a histone modifying activity
